microRNA set: Bhlhe40
Species: Mus musculus
Database: miEAA, miRTarBase mature

microRNAs (1):
mmu-miR-181a-5p
